MSANTD1 (Myb/SANT DNA binding domain containing 1)
Homo sapiens, ChEA3 tissue library, innate immunity

Content: genes co-expressed with the factor in samples of this tissue

Co-expressed genes (300):
FOXL2NB, KCNJ14, CFAP221, HYKK, PKD1L2, LDHAL6CP, SLCO1A2, NPAP1, OR7D2, RASSF6, OPRD1, ATP5MGL, RP11-307A17.2, GYG2P1, EFCAB3, SEC14L6, CTCFL, FUT1, FAM74A4, ZFP42, KIR3DX1, SMIM31, ADIPOQ, GREB1, PCDHB11,
MOBP, ADGRF1, RDH16, GGT6, MALL, ARHGAP28, NWD1, LINC02898, PTGES3L, C8orf34, SACK1F, SLC36A2, MRPS17P1, MIXL1, CLEC3A, LRRC74B, GPLD1, TCF23, SLC9A4, AARD, PLPP2, SLC26A8, KLC3, IYD, FBXL18,
MGAT4C, SBSPON, CYP4F3, C6orf141, PLIN5, CFAP97D1, HERC2P8, RP11-153I24.5, ADGRD2, NANOG, UNC13C, RP3-499B10.3, POTEI, NOS1, ZNF396, GCNT3, GADL1, AC007326.1, RP11-749H20.3, HERC2P5, RP11-333E13.4, SH3TC2, EFCAB12, PSMD10P2, UGT2A1,
HTN3, TMEM213, CCDC158, ASPA, TMEM184A, ZNF665, CYB5R5, ABO, TPD52L1, AP002962.1, RP11-586D19.1, TMEM116, AC008686.1, OR51E2, MOG, MORN3, YWHAQP5, BCL2L15, PDE4C, TMEM40, C4orf36, EYS, CLDN4, EML6, CCDC169,
MYO3B, PDZD7, DCDC1, CCDC198, TOGARAM2, COX6B2, SPATA4, KCNA7, SHROOM4, KCNV1, TPTE2P2, DDX50P1, GALR1, LYPD5, PCDHB1, HMGB1P8, RSPH10B2, CA5B, C6orf132, CATSPERG, SLC27A5, ZNF440, FBXO24, C1orf167, HTR1D,
CYP27C1, SPIRE2, MEIOC, ZNF321P, TSPAN10, MYO15A, DENND2C, RASEF, SERPINA10, SLC28A2, GRM6, ANKS4B, RP11-77H9.1, POLN, LPAL2, IQANK1, CDH7, SLC52A3, RHD, CDH15, TPRXL, LRRC74BNL, KLRD1, OLA1P2, CTB-167G5.6,
PLEKHS1, TM4SF20, UGT8, BNIP3P28, RP11-624J6.2, CFAP74, PABPC1P11, ZNF578, PROM2, RBFOX3, ACSM2B, AL023875.1, SPINK9, RP1L1, KIF6, C20orf144, ZNF19, SYNE4, CPN2, KIAA2012, TRAPPC3L, ASB4, MCF2L2, ZNF383, PSPN,
HTN1, RP11-111M22.2, ZNF716, ASB8, ACSBG1, GSTO2, PLA2R1, CTRC, FAM221A, TRIM73, LRRC2, LGI1, RSPH10B, NOX4, MRLN, DEFA11P, SEC14L5, SLC19A4P, PRND, TESMIN, ELAPOR1, USHBP1, CTD-2206N4.4, CYP3A5, RP11-628J14.1,
RP11-154D6.2, RP11-44D5.1, GS1-124K5.2, SPATA6L, STK31, WDR72, GNRHR2, TMEM78, BTBD7P1, KLF2P4, ZNF835, ZNF773, HSD17B2, RP11-526A4.1, ZYG11A, ZNF493, PTCHD1, CHST6, NPAP1P2, ATP1A4, LETM2, AL354828.1, RP11-402K9.1, TMPRSS2, ABHD1,
RHBG, MYH7B, PDE6A, RP5-837O21.8, AC156455.2, RP5-994D16.11, FUT2, SCRG1, WDR93, AC008132.13, NXNL2, GDA, ADRA1A, LPIN3, AL365202.1, SPATA31G1, C12orf60, MAGIX, FBXO15, ZNF674, TRPM6, RP11-424E7.5, MMS22L, AP4S1, PPIAL4G,
EFCAB6, ST8SIA5, ART4, NPFFR1, PGM5P2, HMGB1P39, ZNF99, KCNE4, CTD-2554C21.2, CABP4, PPP1R13L, GPR83, RP5-961K14.2, SLC1A6, ZNF273, ACOXL, ANKRD30B, DGKB, RP11-566K19.12, GTF2IRD2, GDNF, ATP8B3, TYRO3, LRAT, POU5F1B,
XKR9, CFAP69, CASP14, WTIP, RP13-130D24.1, RTKN2, AC009967.3, TRIM72, ZBTB8B, ZNF829, CTD-2521M24.4, IZUMO1, ZNF483, TECRL, CATSPER2P1, TFAP4, CCDC171, STMND1, C10orf67, NMUR1, TTC6, ATG10, SLC52A1, ZNF843, CYP4F8
